# M16.16

Organism: Homo sapiens
Source: BloodGen3 blood transcription modules
Method: co-expression across 16 blood transcriptome conditions

Genes (88):
ADGRE5 ALAS1 AOC1 ARL15 ARRDC4 AVP BACH1 BRD4 CASP9 CAVIN3 CCDC47 CCR2 CHD3 COMT CRK DLG4 DNAAF11 DNASE1L1 ECE1 ELMO3 EPAS1 EPB41L4B FADS1 FAM20C FRMD4B
GINS4 GOLIM4 GTF2A1 HIPK3 INSC KRTAP19-6 LATS2 LNPK LOC196549 LOC643505 LOC646043 LOC646103 LOC648710 LOC652699 LOC653127 LOC729692 LPAR4 LSP1 HS.16587 HS.171481 HS.203201 HS.484363 HS.515681 HS.553962 HS.573555 MAPK8IP1 MGST1 NECAB2 NFKBID NOP9 OPRL1
PAK2 PRRG4 PSMD13 PTPRE PTPRJ QTMAN RRBP1 RUFY2 S100A7P3 SDC1 SEMG1 SERPINB2 SH2B2 SLC16A5 SLC37A3 SOS2 SPEN-AS1 STAP2 STK40 TBC1D3C TFPI THBD TMEM255B TMSB4X TNFRSF12A
TRIM41 UBE2R2 UFD1 USP33 VEGFA ZNF112 ZNG1E

Module aggregate: A32
